# Keratoconus

Organism: Homo sapiens
Source: Enrichr library Rare Diseases GeneRIF ARCHS4 Predictions
Set type: genes associated with a disease
Resource: https://www.ncbi.nlm.nih.gov/gene/about-generif

Genes (200):
LMNA, CNOT12, PCOLCE, CCN2, FBLN5, ARHGAP31, COL1A2, TNS3, JCAD, RPS6KA2, MRGPRF, LOXL2, PXDC1, BMP1, CAV1, ADAMTS12, SNX33, FBN1, TPM2, BGN, TLN1, CYB5R3, NUCB1, MVP, MARVELD1,
SPSB1, WDR1, CREB3L1, PXDN, CYBRD1, EXT2, ARHGEF17, LOXL1, CRIM1, ATP2B4, SYDE1, SLC12A4, SSC5D, SHC1, MYLK, ACTN4, HDLBP, COL5A1, FBLN2, ZDHHC5, LGALS1, H6PD, ACTN1, MICAL2, TGFBI,
RRBP1, FKBP9, LAMP1, FN1, GNG12, NFE2L1, PDCD1LG2, RCN3, SMTN, NEK7, SEC24D, PLXNB2, COL6A1, CHPF2, ITGBL1, GREM1, SH3PXD2A, MMP2, EMILIN1, CD151, HTRA1, CTHRC1, SH3PXD2B, PODN, EPAS1,
TRAM2, RAB11FIP5, PDGFRB, ITGA11, WNT5B, MMP14, SDF4, C1S, EXT1, MYO1C, OSMR, LAMC1, ADAMTS2, TSPAN4, PARVA, PTPRM, SNX9, CAPN2, EHD2, KIRREL1, ECE1, SLC39A13, MYH9, LOX, IGFBP4,
SRPX2, FLNA, NTN4, MYOF, TIMP2, NT5E, QSOX1, ADAM9, COL1A1, IGFBP6, COPZ2, PTK7, NID2, EFEMP2, PCDHGB5, PRRX2, RECK, CD81, PCDHGA12, ITGB1, COL4A2, PLOD1, FRMD6, LAMA4, CDH11,
COL16A1, ITGB5, COL6A3, LTBP2, MYL9, GALNT10, COL6A2, LASP1, ANXA6, SCARF2, SEC61A1, CALD1, IGFBP7, CD248, SASH1, SH3BP4, CCDC80, PDLIM7, POFUT2, MFGE8, CLMP, C1R, TGFB1I1, ZNF469, CALU,
TEAD1, COL12A1, ADAM33, ABL1, VASN, TUBB6, TAGLN, CLIC4, FKBP10, ANGPTL2, LTBP1, CKAP4, FSTL1, ENG, THBS1, LRP1, SERPINH1, SORBS3, TGFBR2, LAMB1, DDR2, GAS6, PALM2AKAP2, NID1, HEG1,
NBL1, CDC42BPB, MRC2, RRAS, GPC1, COL5A2, COL3A1, SLC39A7, ADGRA2, MXRA7, MXRA8, EVC, CAVIN1, VEGFC, LAMB2, TPM4, CYTH3, NIBAN2, KANK2, SPARC, AFAP1, PRRX1, LMO7, NDST1, LRP10
